GO term: translation initiation factor binding
Species: Aspergillus nidulans FGSC A4
Database: Gene Ontology annotations
Description: Binding to a translation initiation factor, any polypeptide factor involved in the initiation of ribosome-mediated translation.
Identifier: GO:0031369
Parent terms: is a protein binding
Child terms with annotated genes: eukaryotic initiation factor 4G binding (1); eukaryotic initiation factor eIF2 binding (1)
Aspect: molecular function
Evidence codes: IBA biological aspect of ancestor; IEA electronic annotation

Genes annotated directly (5):
- ANIA_01157 (protein gle1): enables, IBA
- ANIA_10459 (translation initiation factor eIF2B catalytic subunit epsilon): enables, IBA; IEA
- ANIA_10182 (eukaryotic translation initiation factor 3 subunit F): enables, IBA; IEA
- ANIA_02992 (translation initiation factor eIF2 subunit beta): enables, IBA
- ANIA_10362 (DNA-directed RNA polymerase II subunit RPB4): enables, IBA

Genes annotated directly: enables, IEA (5):
ANIA_01521 ANIA_04315 ANIA_06067 nip1 prt1

Further genes annotated to more specific terms (1):
- ded1
